Relations of Homo sapiens RSF1 in MSigDB transcription factor motif sets, through Pathway Commons

RSF1 has its expression controlled by CUX1; E2F1; ELF2; ETS2; ETV4; FOXO1; FOXO3; FOXO4; GATA1; HNF1A; HSF1; IRF1; LEF1; MAF; MAZ; MEIS1; RELA; SP1; SREBF1; SRF; TCF3; TFCP2; VDR; ZIC2.